Tubular luminal dilatation
Homo sapiens, Human Phenotype Ontology gene annotations

Dilatation (expansion beyond the normal dimension) of the cavity (lumen) of tubules of the kidney. The tubular cross section displays an attenuated brush border (apical PAS positivity greater than 10 percent of the normal expected height, but unequivocally less than normal expected height), resulting in an apparent increase in the size of lumen.

Identifier: HP:0032622
Synonyms: Tubular ectasia
Parent terms: is a Abnormal renal tubular lumen morphology

Genes with this phenotype in their diseases (5):
- SLC41A1 (solute carrier family 41 member 1): nephronophthisis-like nephropathy 2 (OMIM:619468, 2/2)
- TMEM67 (transmembrane protein 67): Senior-Boichis syndrome (ORPHA:84081, frequent)
- CRB2 (crumbs cell polarity complex component 2): ventriculomegaly-cystic kidney disease (OMIM:219730, 1/5)
- TULP3 (TUB like protein 3): hepatorenocardiac degenerative fibrosis (OMIM:619902, 1/1)
- DCDC2 (doublecortin domain containing 2): Senior-Boichis syndrome (ORPHA:84081, frequent)
